increased aggression
Mus musculus (genes given as human orthologs), Harmonizome dataset MPO Gene-Phenotype Associations

when compared to controls, subjects exhibit greater than the normal level of domineering, assault posture and/or hostile physical action (Mammalian Phenotype Ontology, MP_0005655)

Link: http://www.informatics.jax.org/searches/Phat.cgi?id=MP:0005655
Set type: phenotype
Association: gene-phenotype associations from phenotyping studies of knockout mice
Measurement: association by various assays depending on phenotype

Genes (37):
CLU MAOA CYP19A1 SHANK3 HTT LRTOMT LRRC7 OXT CHST1 CACNA2D3 SYN2 ESR1 COMT IGF2BP1 NOS1 NT5E GRN NPY4R NR2E1 TPH2 HTR1B CNR1 GCNT4 ZEB1 NPY1R
POMC FMR1 FEV CBLIF CACNA1B SYN1 BDNF PTGER1 OXTR ADORA2A IL6 ESR2
